Specialist Antigen Presenting Cell Undefined Mouse
Mus musculus, Enrichr library CellMarker 2024

Set type: marker genes of a cell type
Resource: http://bio-bigdata.hrbmu.edu.cn/CellMarker/

Genes (15):
- Cx3cr1 (C-X3-C motif chemokine receptor 1)
- Cr2 (complement receptor 2)
- Fcer1g (Fc receptor, IgE, high affinity I, gamma polypeptide)
- FCGR1A
- Fcgr4 (Fc receptor, IgG, low affinity IV)
- Flt3 (FMS-like tyrosine kinase 3)
- Ifngr1 (interferon gamma receptor 1)
- Il3ra (interleukin 3 receptor, alpha chain)
- Il7r (interleukin 7 receptor)
- Kit (Kit proto-oncogene receptor tyrosine kinase)
- Ly75 (lymphocyte antigen 75)
- Mme (membrane metallo endopeptidase)
- Mrc1 (mannose receptor, C type 1)
- Thbd (thrombomodulin)
- Thy1 (thymus cell antigen 1, theta)
